PRKDC (protein kinase, DNA-activated, catalytic subunit)
Homo sapiens, ChIP-Atlas target genes

Method: ChIP-seq peaks within 1 kb of the transcription start site, averaged over public experiments; at most 1,000 genes are listed

Genes ranked by mean peak score (1000):
MTRNR2L2, MAF1, ZSWIM3, ACOT8, LRCH4, FBXO24, FLAD1, TOM1L2, DRC3, MTRNR2L8, SPATC1L, ATP5F1B, RFX1, SP2, CYTH2, TMEM160, NGDN, CENPA, PWWP2A, DNM2, SLC25A25, NAIF1, NLK, HNRNPC, EVI5L,
NUMB, ANKHD1-EIF4EBP3, ANKHD1, ZNF718, PXMP4, ZNF564, RGPD2, RGPD1, CIC, FRYL, G3BP1, KHSRP, HIBADH, ZNF687, YJU2, RAB5B, PROSER3, HSPB6, TOP2A, RAB3A, KAT6B, PRMT1, TUBB4B, ENSA, ACTR1A,
SP1, ALKBH7, AK2, ZNF691, PRRC2B, FANCF, IFT27, TMEM60, PHTF2, ZNF141, FRMD5, EIF4A1, TOM1, MTMR12, ANP32E, H2AZ2, ZSWIM4, OSBP, DCAF7, ZNF654, CGGBP1, PDXP, HBP1, ZNF724, TBC1D10B,
MYL11, NFATC2IP, ABHD2, JUP, NFIA, DDX19B, AARS1, RNF5, AGPAT1, ZNF774, GTPBP1, HNRNPA1, CBX5, ZNF77, IP6K1, HDGFL2, CCDC61, TCF3, SHKBP1, TCERG1, DCTN4, STT3A, STIP1, SUGP2, ARMC6,
HLTF, PCNX3, GLRX5, TEPSIN, NDUFAF8, RBM15, TSACC, CCT3, SLC25A42, ZSWIM1, RBM27, ABCA7, ERCC2, RAB11B, COQ7, ANKRD54, PDE6D, COPS7B, ZNF555, GPR108, MRTFA, PABPN1, KCNAB2, LIN37, GLYATL1,
STPG1, NIPAL3, PDP2, RSPH4A, TMEM161A, GATAD2B, INTS3, KMT5C, TTBK2, TNRC6B, STX5, MLH1, EPM2AIP1, KCTD9, CDCA2, KDM4B, ARL17B, ARL17A, BBX, ZNF91, GATAD2A, CHD6, PODNL1, DCAF15, NEMP1,
ZNF44, BPGM, ABCB8, CYB5A, AKTIP, BCAS3, DNAJB5, DCAF4, LTN1, ZNF626, ERAP1, RPLP0, SPAG7, MED30, UBE2C, CREB3L2, EIF2AK3, ING1, DNAL4, GOLPH3L, MACO1, ZNF493, TMEM53, ARMH1, SPC24,
NFE2L1, MTOR, MTRNR2L9, ZNF443, PPM1B, USP16, FAAP24, CEP89, BBS12, ZRANB3, R3HDM1, RPUSD3, TOMM40L, GBF1, UVRAG, SEPHS2, SPRYD3, PANK2, HAPSTR1, WBP1, MEAK7, ATG9A, ANKZF1, ORAI3, RUMY3,
CDR2, MRPL37, CYB5R5, SFPQ, CHAF1A, HSPA5, WBP1L, SRGAP2B, RUMY4, OTUB2, ZSCAN32, ZNF174, CEP131, ZNF823, RPL18A, SLC39A1, CREB3L4, RPS6KA5, DGLUCY, ELMO2, RPN2, MROH8, RBM4, SMDT1, PNKD,
AAMP, SRGAP2, RUMY1, ARAF, HNRNPAB, TESK2, SPSB3, DNAI3, IVD, ALKBH5, SLC46A3, GRK6, YBX1, STARD3NL, PRADC1, CCT7, GLCCI1, RBMX, HNRNPL, EHBP1, AFG2B, GATM, ZFYVE21, XRCC3, XPO1,
DCUN1D4, IER5L, NR3C2, FAM161A, PPFIBP1, ZBTB20, H2AJ, PAF1, TDRKH, FAM111B, ACYP1, SNX32, SRGAP2C, RUMY2, ZNF776, MED7, RUVBL1, GTPBP6, NF2, FOXN3, SWSAP1, MAP3K3, LINC02210-CRHR1, UGP2, HSPA2,
ZNF418, MATCAP1, JPT1, TRAPPC11, RWDD4, YIF1A, SLC26A2, HEXIM2, MYH10, UBP1, HYCC1, RAB5C, CHLSN, TCP1, MRPL18, FHIT, DDX39A, SARNP, ORMDL2, KANSL1, PACSIN2, TTLL5, ERG28, RAB40C, MRPL28,
FBXO8, CEP44, BTBD10, DAZAP2, PPIA, ZNF563, PAIP2B, RFX2, SIM1, POLR3A, PCLAF, KANK3, SFXN5, CREB3L3, LAPTM4A, HACL1, BTD, OSBPL2, SFXN3, PDZD7, ORC2, CTTNBP2NL, MAML1, MYH9, TRAFD1,
OPA3, ATF7-NPFF, ATF7, SLC39A3, RMI1, HNRNPK, RFWD3, MSANTD4, C22orf39, MCM3, HNRNPR, RPL36AL, MGAT2, WBP11, C12orf60, OXR1, TMX2, SP3, MED19, RSBN1L, HMGCS1, FICD, MIEF2, KMT5A, INCENP,
KATNAL2, MON1B, PCDH10, AP2A1, ZNF211, ZMYM5, RNF20, RNF13, TP53BP1, RNF6, ZNF875, SLFN5, MDC1, CREBRF, MPZL1, MPHOSPH8, CHD8, NMT1, DCAKD, LMAN2, GET3, TRAF2, BUB3, ANAPC15, DNAJC14,
DROSHA, C5orf22, ZBTB3, HS3ST3B1, ZNF417, CNOT3, DDX49, COPE, ENO1, LMBR1L, BRPF3, RAB40B, ESR2, SLC25A19, NRL, DCAF11, TPCN1, DRC10, PRR13, WASF3, ZMYM2, COX6B1, ZNF799, PLEKHH2, KLHL25,
RGS9BP, ANKRD27, DYNLRB1, CEP152, MEX3C, MRPL34, ABHD8, NFATC4, ZNF595, DIAPH3, ZNF436, COPZ1, NBR1, ITFG2, ROGDI, SCAI, PRKACA, FBH1, ANKRD16, VPS35, WHAMM, KAT7, ZNF726, ATP6AP2, PRC1,
TANGO2, MTHFD1, ARVCF, PPP6R3, HDAC4, LETM2, PGD, TTC23, RNF34, EFCAB11, INPP5B, RHPN1, ZNF66, USF3, MTRNR2L10, KIF1B, SLC25A28, KXD1, ACTR2, NFYC, EIF5, DUSP10, CCDC137, ZDHHC24, ACTN3,
TLE1, CCNG1, OXSR1, PLIN3, NXT1, PPM1K, OS9, CAND1, ZNF200, FKBP3, PRPF40A, ARL6IP6, FAM222B, RBX1, SIN3A, STAT3, KDM4A, PRDM7, PLCL1, ETV5, RGMB, PKNOX1, PPP2R5A, AMER1, CHCHD2,
TRIM45, FYN, ZSCAN20, TGFB1I1, UPRT, SRP19, ZNF587, AKAP13, ZNF552, CDK5R2, DRC12, NLRX1, NONO, ITSN1, CRYZL1, FAM117A, ZBTB7B, ZNF492, MED24, COX8A, ZNF442, SLC41A1, ARHGAP19, SUOX, UBE2S,
SELENOI, GRPEL1, ADGRF3, DLGAP5, NCK1, FUT8, XAB2, WDR89, COL5A2, RTTN, CETN3, ZNF143, ZNF441, SLF2, NLRP1, SCAMP2, FAM76B, CEP57, LMTK2, RTN4, UBFD1, EARS2, MTRFR, NDUFS2, ADAMTS4,
TRAF7, PRPF8, COPS3, MTHFD2, CALR, KBTBD3, AASDHPPT, TSPAN15, NR2C2, C3orf18, TSPAN31, VBP1, CDC25A, GPR158, TMEM9, ARL4A, HINFP, WDR81, TXNL4B, DHX38, SLC2A8, OTUD5, ZNF587B, ATP6AP1, LENG1,
ZNF100, PITX2, RRBP1, ZNF680, FMN1, NAXD, RUVBL2, GYS1, TIMM44, HNRNPLL, RBP5, CLSTN3, EMC9, PGAP2, PER2, KANSL2, ZDHHC12, ZNF17, MTFR2, RALGPS1, CCDC8, SAMTOR, LCMT1, PEF1, STARD7,
RELB, AMD1, INTS4, RELCH, PIGN, PC, MSMO1, ZNF682, GOT1, PMF1-BGLAP, PMF1, CDK16, ID2, LUC7L2, RPS11, ZNF789, POLRMT, MZF1, BAZ1B, MTRNR2L6, ZFAND6, CENPM, GLCE, KATNB1, PNN,
TLE4, HNRNPUL1, ZSCAN18, ZNF154, PHF14, C12orf57, IRF2BP1, ZDHHC13, SDC2, TRIM9, STARD5, DAPK3, ZNF814, MSL3, MIGA2, ERCC1, CDV3, OSBPL3, NUFIP2, DNAAF8, ANKS3, IL11RA, CCNL2, WDR45, ZBED5,
MTRNR2L1, MED25, ZDHHC5, SIX2, PJA2, MPND, PCF11, DPP3, PNPLA6, EIF1, VCP, PPP1R7, PASK, ZNF788P, SEMA4B, CNTRL, ZNF85, ST6GALNAC6, THAP3, OSCAR, NDUFA3, CNNM2, TOP2B, FAM76A, SNX12,
GLS2, EIF1AY, CNOT1, PCP4L1, C9orf85, ABHD17B, ZNF700, ZNF486, RAB8A, CYP2R1, CANX, NSMCE1, RNF4, MBIP, ZNF732, CDC23, ZDHHC9, CAMTA1, ZNF430, SARS2, PPP3CA, MRPS12, ZNF613, CCNB2, STK11,
BABAM1, PPP2R5E, SCML1, ZNF90, COPS4, LRPPRC, SLX1B, SLX1A, BOLA2B, BOLA2, ISOC2, SORT1, GDI2, ATG16L1, TMEM205, CCDC159, TRAPPC6A, BLOC1S3, ARID4A, PRMT5, ANP32A, PNPO, WFS1, TCTN3, PTPN1,
CAPSL, TMEM45A, ROBO4, NRXN2, AHI1, SEPTIN9, DYRK1A, ATP5MC1, PGPEP1, SKA2, PRR11, ILF2, SRRD, HPS4, SETD5, ACTL6A, ENG, PRRG2, PHYHD1, NOSIP, ARRDC4, CIT, BBS10, CEP164, ABCD3,
TXNRD1, KLF7, EXOSC5, BCKDHA, SESN1, DACT3, SACM1L, MINK1, PSMD6, MECP2, ZBTB38, PDLIM7, MFRP, C1QTNF5, ARHGEF1, ZNF138, PTPRM, TUBGCP6, TIGD1, SETD1A, NUDC, KNL1, EIF4E2, UTP3, SACK1D,
IFI6, HSPA1B, MIB1, SHFL, TTC4, PDIA6, ACTN1, JPT2, ARHGEF9, PMS1, ORMDL1, COPS7A, CMSS1, SLC37A4, TRMT1, SLC25A44, ZNF714, BCAS4, NCOA3, CDC25B, CFAP418, ZNF101, MCC, LIN54, COQ8B,
ZC3H6, TMEM14C, ZNF335, SLC15A4, TRIM37, MROH1, ERICH1, CPPED1, DMPK, FAM227B, DTWD1, ZNF440, ALOXE3, SLC2A1, SUFU, FLYWCH2, LITAF, DHRS3, ZNF107, BAHCC1, TMTC4, SOX4, MIS12, KATNIP, GTF3C1,
DERL2, YJU2B, GRN, DCT, FBXO46, RBBP5, H2BC12, H2AC12, AXL, C10orf143, UQCR11, TMEM94, SPPL3, NCOA6, MPP2, INMT, H4C3, AP3M2, NR3C1, AHCY, TAF6L, RPL6, PTPN11, TEF, LYRM2,
SPATA2, SGTA, PIGBOS1, PIGB, MGRN1, STX7, GALNT10, ARMC1, ASXL1, TAPBPL, VPS37D, GADD45B, DDX23, ZNF574, PTPRA, GRWD1, GPM6A, ZNF785, TAF8, TMBIM6, PLS3, HERPUD1, ASPM, FAT4, CALHM5,
ZNF253, YPEL2, SRPK1, SLC29A3, RMI2, GUCY1B1, VSTM2L, TIMM17B, SUZ12, PQBP1, WDCP, RPP14, HTD2, MAF, H4C5, ZNF234, GMFB, RBM14-RBM4, RBM14, PDSS2, MTPAP, CNTNAP1, CCR10, TMUB2, PHLDA2,
ZNF93, RAB11A, MAP3K10, TYW1B, POFUT1, PLAGL2, TCIRG1, ZNF738, PPP1R13L, MVK, TICRR, PFDN4, CDIPT, ADAMTSL4, KHDC4, ELAC2, IL21R, HSPA6, COL16A1, VAMP1, TMEM170A, DHX16, B4GAT1, EXO5, EFR3A,
DRG2, CTDSP1, CHCHD6, ZNF491, TRPS1, SRXN1, RNF181, SLC25A6, ZNF212, INHBE, ADAMTS14, WASF2, TEX2, MDM4, ARID3B, LAMTOR4, DDX42, CCDC47, TBC1D4, TAGLN, SIRT1, PBX1, HINT2, GOLGB1, CDC5L,
TMEM201, TKT, TIGD2, METTL14, ACTA2, SNAPC1, MMACHC, CCDC163, PLOD1, PCYOX1, COASY, COA1, SSR4, RAB4B, IDH3G, NR6A1, MBNL2, H2AC19, H2AC18, STIL, RAD52, PIP5KL1, TMEM218, POLI, HTR5A,
ICAM1, TADA3, EHBP1L1, ARPC4-TTLL3, ARPC4, P4HB, TRIM32, PNO1, ASTN2, TPGS1, ASNSD1, ASDURF, VAMP5, TRAPPC3, LTA4H, ARAP1, TLCD5, PRPSAP1, PPP2R1A, POMGNT1, MIIP, FASTKD2, ADGRG1, PRR15, AP1M1,
RIN1, MCU, GRPEL2, NR1H2, AGA, SCRN1, LDLRAP1, H2BC5, GBA1, SAFB2, SAFB, PLCD1, PARS2, PAK4, MIER1, DNAI4, PDE4A, GAMT, BDH2, APBA3, POLR2J3, ZCCHC14, SCAMP3, PARP1, CYB561D1
